Organism: Homo sapiens
Source: Gene Ontology annotations
Aspect: molecular function
Evidence codes: IBA biological aspect of ancestor; IDA direct assay; IEA electronic annotation; ISS sequence or structural similarity

Genes annotated directly (14):
- IGF2BP1 (insulin like growth factor 2 mRNA binding protein 1): enables, IDA PMID:29476152; IEA
- PRRC2A (proline rich coiled-coil 2A): enables, ISS; IEA
- RBM33 (RNA binding motif protein 33): enables, IDA PMID:37257451
- YTHDC2 (YTH N6-methyladenosine RNA binding protein C2): enables, IDA PMID:26318451; IDA PMID:28809393; IDA PMID:29033321; IEA
- YTHDF1 (YTH N6-methyladenosine RNA binding protein F1): enables, IDA PMID:24284625; IDA PMID:26046440; IDA PMID:26318451; IDA PMID:28106072; 6 more
- HNRNPA2B1 (heterogeneous nuclear ribonucleoprotein A2/B1): enables, IDA PMID:26321680
- YTHDF3 (YTH N6-methyladenosine RNA binding protein F3): enables, IDA PMID:22575960; IDA PMID:24284625; IDA PMID:28106072; IDA PMID:28106076; 5 more
- YTHDC1 (YTH N6-methyladenosine RNA binding protein C1): enables, IDA PMID:25242552; IDA PMID:26318451; IDA PMID:26876937; IDA PMID:27602518; 3 more
- YTHDF2 (YTH N6-methyladenosine RNA binding protein F2): enables, IDA PMID:22575960; IDA PMID:24284625; IDA PMID:25412658; IDA PMID:25412661; 13 more
- PRRC2B (proline rich coiled-coil 2B): enables, ISS
- IGF2BP2 (insulin like growth factor 2 mRNA binding protein 2): enables, IDA PMID:29476152; IDA PMID:32245947; IDA (part of RNA stabilization; has input RNAcentral:URS000075C624_9606; directly positively regulates protein binding) PMID:36354136; IEA
- IGF2BP3 (insulin like growth factor 2 mRNA binding protein 3): enables, IDA PMID:29476152; IEA
- HNRNPC (heterogeneous nuclear ribonucleoprotein C): enables, IDA PMID:25719671
- FMR1 (fragile X messenger ribonucleoprotein 1): enables, IDA PMID:31753916; IEA

GO term: N6-methyladenosine-containing RNA reader activity
A protein adaptor that recognizes and binds an RNA molecule modified by N6-methyladenosine (m6A), a modification present at internal sites of mRNAs and some non-coding RNAs.
Identifier: GO:1990247
Parent terms: is a protein-RNA adaptor activity
